Organism: Mus musculus
Source: miEAA, miRTarBase mature

microRNAs (6):
mmu-miR-3074-5p, mmu-miR-30e-5p, mmu-miR-301b-3p, mmu-miR-19b-3p, mmu-miR-3113-5p, mmu-miR-691

microRNA set: Arl6ip1
